Organism: Homo sapiens
Source: Harmonizome dataset COMPARTMENTS Text-mining Protein Localization Evidence Scores
Set type: cellular component
Association: protein-cellular component associations from automated text-mining of biomedical literature
Measurement: association by text-mining

Genes (80):
- COL21A1 (collagen type XXI alpha 1 chain)
- COL12A1 (collagen type XII alpha 1 chain)
- COL19A1 (collagen type XIX alpha 1 chain)
- COL9A3 (collagen type IX alpha 3 chain)
- COL9A1 (collagen type IX alpha 1 chain)
- COL14A1 (collagen type XIV alpha 1 chain)
- COL9A2 (collagen type IX alpha 2 chain)
- SRGAP2 (SLIT-ROBO Rho GTPase activating protein 2)
- CEMIP (cell migration inducing hyaluronidase 1)
- C6 (complement C6)
- CRYM (crystallin mu)
- ACAN (aggrecan)
- C11orf58 (chromosome 11 open reading frame 58)
- JAM2 (junctional adhesion molecule 2)
- GDF7 (growth differentiation factor 7)
- RPL23 (ribosomal protein L23)
- VCAN (versican)
- CNMD (chondromodulin)
- MIA (MIA SH3 domain containing)
- CRABP1 (cellular retinoic acid binding protein 1)
- HAPLN1 (hyaluronan and proteoglycan link protein 1)
- TNMD (tenomodulin)
- COL6A2 (collagen type VI alpha 2 chain)
- COL5A2 (collagen type V alpha 2 chain)
- SFRP2 (secreted frizzled related protein 2)
- SOX9 (SRY-box transcription factor 9)
- FN1 (fibronectin 1)
- COL11A1 (collagen type XI alpha 1 chain)
- MATN3 (matrilin 3)
- COL6A3 (collagen type VI alpha 3 chain)
- KERA (keratocan)
- BGN (biglycan)
- FBN1 (fibrillin 1)
- FOXJ1 (forkhead box J1)
- SNAI1 (snail family transcriptional repressor 1)
- SCX (scleraxis bHLH transcription factor)
- LAMC2 (laminin subunit gamma 2)
- ITGA1 (integrin subunit alpha 1)
- VWF (von Willebrand factor)
- S100A1 (S100 calcium binding protein A1)
- MSX1 (msh homeobox 1)
- COL6A1 (collagen type VI alpha 1 chain)
- UBA52 (ubiquitin A-52 residue ribosomal protein fusion product 1)
- MSX2 (msh homeobox 2)
- CD3G (CD3 gamma subunit of T-cell receptor complex)
- DCN (decorin)
- TBX1 (T-box transcription factor 1)
- GC (GC vitamin D binding protein)
- TFAP2A (transcription factor AP-2 alpha)
- BMP6 (bone morphogenetic protein 6)
- FMOD (fibromodulin)
- COL3A1 (collagen type III alpha 1 chain)
- UBB (ubiquitin B)
- B3GAT1 (beta-1,3-glucuronyltransferase 1)
- COL1A2 (collagen type I alpha 2 chain)
- GDF5 (growth differentiation factor 5)
- LUM (lumican)
- SPP1 (secreted phosphoprotein 1)
- ENO1 (enolase 1)
- COMP (cartilage oligomeric matrix protein)
- CLDN4 (claudin 4)
- YBX1 (Y-box binding protein 1)
- AGT (angiotensinogen)
- TGFB3 (transforming growth factor beta 3)
- COL2A1 (collagen type II alpha 1 chain)
- FGF2 (fibroblast growth factor 2)
- TNS1 (tensin 1)
- HBE1 (hemoglobin subunit epsilon 1)
- RUNX2 (RUNX family transcription factor 2)
- BMP7 (bone morphogenetic protein 7)
- MAG (myelin associated glycoprotein)
- TTN (titin)
- TNC (tenascin C)
- CA2 (carbonic anhydrase 2)
- NFAT5 (nuclear factor of activated T cells 5)
- ALPG (alkaline phosphatase, germ cell)
- ALPL (alkaline phosphatase, biomineralization associated)
- ALPP (alkaline phosphatase, placental)
- PXN (paxillin)
- VDR (vitamin D receptor)

Set: facit collagen trimer
A collagen trimer that associates with collagen fibrils and consists of collagen monomers that contain two or more relatively short triple-helical domains connected by non-triple-helical sequences. (Gene Ontology, GO_0005593)
